Relations of Homo sapiens TMEM178A in curated interaction databases, through Pathway Commons

TMEM178A interacts with CISD2 (BioGRID) [PMID 33961781]; DLG1 (IntAct) [PMID 29144123, 30126976]; GSTCD (BioGRID) [PMID 33961781].